Toxocara Canis Infection (Canine Roundworms)
Homo sapiens, Rat Genome Database disease ontology annotations

Identifier: DOID:9000350
Synonyms: Human infection with the larvae of canine or feline roundworms; Toxocara catis infection (feline roundworms)
Parent terms: is a toxocariasis
Evidence codes: ISO sequence orthology

Genes annotated directly (1):
- CCL11 (C-C motif chemokine ligand 11): ISO PMID:16168564
